Gene set: SEPT7
Species: Homo sapiens
Database: Harmonizome dataset MSigDB Cancer Gene Co-expression Modules
Description: septin 7. This gene encodes a protein that is highly similar to the CDC10 protein of Saccharomyces cerevisiae. The protein also shares similarity with Diff 6 of Drosophila and with H5 of mouse. Each of these similar proteins, including the yeast CDC10, contains a GTP-binding motif. The yeast CDC10 protein is a structural component of the 10 nm filament which lies inside the cytoplasmic membrane and is essential for cytokinesis. This human protein functions in gliomagenesis and in the suppression of glioma cell growth, and it is required for the association of centromere-associated protein E with the kinetochore. Alternative splicing results in multiple transcript variants. Several related pseudogenes have been identified on chromosomes 5, 7, 9, 10, 11, 14, 17 and 19. [provided by RefSeq, Jul 2011] (NCBI Entrez Gene Database, 989)
Link: http://www.broadinstitute.org/gsea/msigdb/cards/MORF_CDC10
Set type: co-expressed gene
Association: gene-gene associations by co-expression of genes across collections of microarray samples
Measurement: gene expression by microarray or RNA-seq

Genes (143):
- HNRNPL (heterogeneous nuclear ribonucleoprotein L)
- RPA2 (replication protein A2)
- HSPA8 (heat shock protein family A (Hsp70) member 8)
- MCFD2 (multiple coagulation factor deficiency 2, ER cargo receptor complex subunit)
- PPP2CA (protein phosphatase 2 catalytic subunit alpha)
- ADD1 (adducin 1)
- DDX46 (DEAD-box helicase 46)
- EIF3M (eukaryotic translation initiation factor 3 subunit M)
- PGK1 (phosphoglycerate kinase 1)
- TERF2IP (TERF2 interacting protein)
- LANCL1 (LanC like glutathione S-transferase 1)
- SUMO2 (small ubiquitin like modifier 2)
- HNRNPK (heterogeneous nuclear ribonucleoprotein K)
- CUL2 (cullin 2)
- XPO7 (exportin 7)
- GNB1 (G protein subunit beta 1)
- ARIH2 (ariadne RBR E3 ubiquitin protein ligase 2)
- YWHAQ (tyrosine 3-monooxygenase/tryptophan 5-monooxygenase activation protein theta)
- VDAC3 (voltage dependent anion channel 3)
- DEK (DEK proto-oncogene)
- ATP11B (ATPase phospholipid transporting 11B (putative))
- IMMT (inner membrane mitochondrial protein)
- RPL22 (ribosomal protein L22)
- HNRNPH2 (heterogeneous nuclear ribonucleoprotein H2)
- CDK11A (cyclin dependent kinase 11A)
- AFF1 (ALF transcription elongation factor 1)
- AFG3L2 (AFG3 like matrix AAA peptidase subunit 2)
- CHUK (component of inhibitor of nuclear factor kappa B kinase complex)
- ARL2BP (ARF like GTPase 2 binding protein)
- PRPF8 (pre-mRNA processing factor 8)
- DIAPH1 (diaphanous related formin 1)
- XPO1 (exportin 1)
- PLIN3 (perilipin 3)
- ARPC3 (actin related protein 2/3 complex subunit 3)
- LRPPRC (leucine rich pentatricopeptide repeat containing)
- PSMA1 (proteasome 20S subunit alpha 1)
- POM121 (POM121 transmembrane nucleoporin)
- SEPTIN7 (septin 7)
- TFAP4 (transcription factor AP-4)
- RBM6 (RNA binding motif protein 6)
- NACA (nascent polypeptide associated complex subunit alpha)
- HNRNPR (heterogeneous nuclear ribonucleoprotein R)
- CCT4 (chaperonin containing TCP1 subunit 4)
- SRRM1 (serine and arginine repetitive matrix 1)
- SUMO4 (small ubiquitin like modifier 4)
- LBR (lamin B receptor)
- GTF2A2 (general transcription factor IIA subunit 2)
- NUP188 (nucleoporin 188)
- KDM3B (lysine demethylase 3B)
- SERP1 (stress associated endoplasmic reticulum protein 1)
- AP3D1 (adaptor related protein complex 3 subunit delta 1)
- CNOT1 (CCR4-NOT transcription complex subunit 1)
- PITPNM1 (phosphatidylinositol transfer protein membrane associated 1)
- RNPS1 (RNA binding protein with serine rich domain 1)
- ILF2 (interleukin enhancer binding factor 2)
- TIAL1 (TIA1 cytotoxic granule associated RNA binding protein like 1)
- CASC3 (CASC3 exon junction complex subunit)
- DYRK2 (dual specificity tyrosine phosphorylation regulated kinase 2)
- OXA1L (OXA1L mitochondrial inner membrane insertase)
- DNAJC8 (DnaJ heat shock protein family (Hsp40) member C8)
- TERF1 (telomeric repeat binding factor 1)
- HMGB1 (high mobility group box 1)
- ZC3H15 (zinc finger CCCH-type containing 15)
- NAP1L4 (nucleosome assembly protein 1 like 4)
- PTP4A2 (protein tyrosine phosphatase 4A2)
- ACAP2 (ArfGAP with coiled-coil, ankyrin repeat and PH domains 2)
- ARHGEF7 (Rho guanine nucleotide exchange factor 7)
- DHX38 (DEAH-box helicase 38)
- PUM2 (pumilio RNA binding family member 2)
- ZPR1 (ZPR1 zinc finger)
- TMEM123 (transmembrane protein 123)
- PRKDC (protein kinase, DNA-activated, catalytic subunit)
- HNRNPA2B1 (heterogeneous nuclear ribonucleoprotein A2/B1)
- BRD8 (bromodomain containing 8)
- PRKAG1 (protein kinase AMP-activated non-catalytic subunit gamma 1)
- SAFB (scaffold attachment factor B)
- KRAS (KRas proto-oncogene, GTPase)
- SUGP2 (SURP and G-patch domain containing 2)
- SPG11 (SPG11 vesicle trafficking associated, spatacsin)
- CS (citrate synthase)
- TIMM17A (translocase of inner mitochondrial membrane 17A)
- ATXN2L (ataxin 2 like)
- NSA2 (NSA2 ribosome biogenesis factor)
- RNF44 (ring finger protein 44)
- TCEA1 (transcription elongation factor A1)
- VPS26C (VPS26 endosomal protein sorting factor C)
- FOXJ3 (forkhead box J3)
- SFSWAP (splicing factor SWAP)
- DUT (deoxyuridine triphosphatase)
- STARD7 (StAR related lipid transfer domain containing 7)
- MORC3 (MORC family CW-type zinc finger 3)
- GAK (cyclin G associated kinase)
- KHDRBS1 (KH RNA binding domain containing, signal transduction associated 1)
- POLR2C (RNA polymerase II subunit C)
- PSME4 (proteasome activator subunit 4)
- NONO (non-POU domain containing octamer binding)
- PIN1 (peptidylprolyl cis/trans isomerase, NIMA-interacting 1)
- CAPZA1 (capping actin protein of muscle Z-line subunit alpha 1)
- BMS1 (BMS1 ribosome biogenesis factor)
- SHOC2 (SHOC2 leucine rich repeat scaffold protein)
- SUN2 (Sad1 and UNC84 domain containing 2)
- ANAPC5 (anaphase promoting complex subunit 5)
- ASH2L (ASH2 like, histone lysine methyltransferase complex subunit)
- TRRAP (transformation/transcription domain associated protein)
- PHIP (PHIP subunit of CUL4-Ring ligase complex)
- PRKRA (protein activator of interferon induced protein kinase EIF2AK2)
- FRG1 (FSHD region gene 1)
- EIF1AX (eukaryotic translation initiation factor 1A X-linked)
- AATF (apoptosis antagonizing transcription factor)
- VAMP3 (vesicle associated membrane protein 3)
- CAPRIN1 (cell cycle associated protein 1)
- SMC5 (structural maintenance of chromosomes 5)
- RFC1 (replication factor C subunit 1)
- ZBTB35 (zinc finger and BTB domain containing 35)
- CALM2 (calmodulin 2)
- TP53BP1 (tumor protein p53 binding protein 1)
- SMNDC1 (survival motor neuron domain containing 1)
- STK24 (serine/threonine kinase 24)
- XPO6 (exportin 6)
- POLR2A (RNA polymerase II subunit A)
- HNRNPH3 (heterogeneous nuclear ribonucleoprotein H3)
- SSB (small RNA binding exonuclease protection factor La)
- CRKL (CRK like proto-oncogene, adaptor protein)
- SNRNP200 (small nuclear ribonucleoprotein U5 subunit 200)
- SEC63 (SEC63 protein translocation regulator)
- TACC1 (transforming acidic coiled-coil containing protein 1)
- CNP (2',3'-cyclic nucleotide 3' phosphodiesterase)
- CDK2 (cyclin dependent kinase 2)
- RNGTT (RNA guanylyltransferase and 5'-phosphatase)
- COPS2 (COP9 signalosome subunit 2)
- USP1 (ubiquitin specific peptidase 1)
- TXLNA (taxilin alpha)
- XRCC5 (X-ray repair cross complementing 5)
- SRSF11 (serine and arginine rich splicing factor 11)
- TUBA3C (tubulin alpha 3c)
- CLSTN1 (calsyntenin 1)
- NAE1 (NEDD8 activating enzyme E1 subunit 1)
- DDB1 (damage specific DNA binding protein 1)
- TCOF1 (treacle ribosome biogenesis factor 1)
- CTDNEP1 (CTD nuclear envelope phosphatase 1)
- EIF4A2 (eukaryotic translation initiation factor 4A2)
- TAX1BP1 (Tax1 binding protein 1)
- HNRNPD (heterogeneous nuclear ribonucleoprotein D)
